Disease: X-linked myopathy with excessive autophagy
Species: Homo sapiens
Database: Orphanet rare diseases and associated genes
Description: A rare X-linked myopathy characterized by childhood or adult-onset of slowly progressive muscle weakness and unique histopathological findings (autophagic vacuoles with sarcolemmal features).
Identifier: ORPHA:25980
Parent terms: is a Progressive muscular dystrophy; is a Inclusion myopathy

Associated genes (1):
- VMA21 (vacuolar ATPase assembly factor VMA21): disease-causing germline mutation(s), PMID:23315026
